sideroblastic anemia 1
Rattus norvegicus, Alliance of Genome Resources disease annotations

A sideoblastic anemia that is characterized by the presence of microcytic hypochromic anemia and iron overload, and has material basis in X-linked inheritance of mutation in the ALAS2 gene that enocdes aminolevulinic acid synthase that catalyzes the first step in heme production.

Identifier: DOID:0060063
Synonyms: ANH1; congenital sideroblastic anaemia; Erythroid 5-Aminolevulinate Synthase Deficiency; Hereditary Iron-Loading Anemia; hereditary sideroblastic anemia; sex-linked hypochromic sideroblastic anemia
Parent terms: is a hypochromic microcytic anemia; is a X-linked recessive disease; is a sideroblastic anemia
Evidence codes: IEA electronic annotation

Associated genes (1):
- Alas2 (5'-aminolevulinate synthase 2): implicated via orthology, IEA based on ALAS2 (Hsa)
